Organism: Homo sapiens
Source: Harmonizome
curated annotations of genes with biological processes

## RNA import into nucleus
The import of RNA from the cytoplasm to the nucleus. (Gene Ontology, GO_0006404)
Genes: KPNB1, RAN, SNUPN, TPR

## astrocyte differentiation
The process in which a relatively unspecialized cell acquires the specialized features of an astrocyte. An astrocyte is the most abundant type of glial cell. Astrocytes provide support for neurons and regulate the environment in which they function. (Gene Ontology, GO_0048708)
Genes: CDK6, DLL1, EIF2B5, HES5, S100A9, STAT3

## establishment of lymphocyte polarity
The directed orientation of lymphocyte signaling molecules and associated membrane rafts towards a chemokine gradient or a contact point with an appropriate activating cell. (Gene Ontology, GO_0001767)
Genes: CCL19, CCL21, CCR7, CRTAM, SCRIB, SNX27

## basal dendrite arborization
Genes: NELL1, SEMA3A, TAOK2

## diterpenoid biosynthetic process
The chemical reactions and pathways resulting in the formation of diterpenoid compounds, terpenoids with four isoprene units. (Gene Ontology, GO_0016102)
Genes: ALDH1A2, ALDH1A3, BCO1

## asparagine catabolic process via L-aspartate
The chemical reactions and pathways resulting in the breakdown of glutamate, via the intermediate L-aspartate. (Gene Ontology, GO_0033345)
Genes: ASRGL1

## regulation of glutathione peroxidase activity
Any process that modulates the frequency, rate or extent of glutathione peroxidase activity. (Gene Ontology, GO_1903282)
Genes: SNCA

## ubiquitin-dependent endocytosis
Endocytosis of a protein that requires the substrate to be modified by ubiquitination. Several plasma membrane proteins, including cell surface permeases and some receptors, are targeted for internalization by endocytosis, and are thereafter delivered to the vacuole or lysosome, where they are degraded. (Gene Ontology, GO_0070086)
Genes: IL10RA, LRSAM1, NEURL1B

## SNARE complex disassembly
The disaggregation of the SNARE protein complex into its constituent components. The SNARE complex is a protein complex involved in membrane fusion; a stable ternary complex consisting of a four-helix bundle, usually formed from one R-SNARE and three Q-SNAREs with an ionic layer sandwiched between hydrophobic layers. (Gene Ontology, GO_0035494)
Genes: NAPA, NSF, SEPTIN9

## ectoderm formation
The formation of ectoderm during gastrulation. (Gene Ontology, GO_0001705)
Genes: LHX1

## negative regulation of ERAD pathway
Genes: AQP11, SGTA, SVIP, UBXN1, USP14, USP25

## tRNA stabilization
Genes: METTL1, NSUN2, TRDMT1

## melanocyte migration
The orderly movement of melanocytes from one site to another, often during the development of a multicellular organism. A melanocyte is a pigment cell derived from the neural crest. It contains melanin-filled pigment granules, which give a brown to black appearance. (Gene Ontology, GO_0097324)
Genes: KIT, ZEB2

## salivary gland development
The process whose specific outcome is the progression of the salivary gland over time, from its formation to the mature structure. Salivary glands include any of the saliva-secreting exocrine glands of the oral cavity. (Gene Ontology, GO_0007431)
Genes: FGF10, NKX3-1, TGFB1, TGFB2, TGFB3

## regulation protein catabolic process at synapse
Genes: RAB26

## diadenosine triphosphate metabolic process
Genes: FHIT

## cellular response to alkaline pH
Any process that results in a change in state or activity of a cell (in terms of movement, secretion, enzyme production, gene expression, etc.) as a result of a pH stimulus with pH > 7. pH is a measure of the acidity or basicity of an aqueous solution. (Gene Ontology, GO_0071469)
Genes: INSRR, KCNK4

## proline catabolic process to glutamate
The chemical reactions and pathways resulting in the breakdown of proline into other compounds, including glutamate. (Gene Ontology, GO_0010133)
Genes: PRODH

## voluntary musculoskeletal movement
The movement of an organism or part of an organism using mechanoreceptors, the nervous system, striated muscle and/or the skeletal system that can be controlled at will. (Gene Ontology, GO_0050882)
Genes: MAP1A, VTI1A, XRCC1

## positive regulation of oxidative phosphorylation
Genes: NUPR1, VCP

## ornithine biosynthetic process
The chemical reactions and pathways resulting in the formation of ornithine, an amino acid only rarely found in proteins, but which is important in living organisms as an intermediate in the reactions of the urea cycle and in arginine biosynthesis. (Gene Ontology, GO_0006592)
Genes: ALDH18A1

## carbamoyl phosphate metabolic process
The chemical reactions and pathways involving carbamoyl phosphate, an intermediate in the urea cycle and other nitrogen compound metabolic pathways. (Gene Ontology, GO_0070408)
Genes: CPS1

## regulation of skeletal muscle tissue development
Any process that modulates the frequency, rate or extent of skeletal muscle tissue development. (Gene Ontology, GO_0048641)
Genes: FLOT1, MEF2C, MEGF10, TGFB1, USP19

## inosine catabolic process
The chemical reactions and pathways resulting in the breakdown of inosine, hypoxanthine riboside, a nucleoside found free but not in combination in nucleic acids except in the anticodons of some tRNAs. (Gene Ontology, GO_0006148)
Genes: PNP, SORD

## urate catabolic process
The chemical reactions and pathways resulting in the breakdown of urate, the anion of uric acid, 2,6,8-trioxypurine. (Gene Ontology, GO_0019628)
Genes: URAD

## establishment of meiotic spindle orientation
Any process that set the alignment of meiotic spindle relative to other cellular structures. (Gene Ontology, GO_0051296)
Genes: MOS

## regulation of Schwann cell migration
Genes: CERS2

## positive regulation of male gonad development
Any process that activates or increases the frequency, rate or extent of male gonad development. (Gene Ontology, GO_2000020)
Genes: CITED2, DHX37, NR5A1, SOX9, SRY, WT1

## intracellular monoatomic anion homeostasis
Any process involved in the maintenance of an internal steady state of anions at the level of a cell. (Gene Ontology, GO_0030002)
Genes: SLC12A2, SLC12A5

## regulation of cell proliferation in midbrain
Genes: WNT5A


Collection: GO Biological Process Annotations 2023
